Organism: Mus musculus
Source: Enrichr library ChEA 2022
Set type: target genes near binding peaks of a transcription factor in ChIP experiments
Resource: https://maayanlab.cloud/chea3/

Genes (1013):
Canx, Tmem115, Ralbp1, Apex1, Birc2, Gnl3, Gtse1, Guf1, Adrb2, Sh3rf2, Sfmbt2, Ptges3, Trp53, Rad9b, Wdr12, Lrrc2, Nme1, Pltp, Gipc1, Smyd5, Smarcc1, Akap8, Rdm1, Stx6, Nme2,
Rps29, Yif1b, Best2, Nacc1, Lig4, Bard1, Efnb3, Socs5, Dnmt1, Esco2, Icam4, Stmn2, Mlph, Tmem80, Gmfb, Mgrn1, Prkar1b, Klhdc4, TPTE2, Cdca7, Ptprf, Ddx19a, Ftsj3, Gsto1, Pola1,
Bax, Rhbdd3, Cherp, Rsl1d1, Rpl17, Otud6b, Ccnb1, Apobec2, Slc30a5, Igf2bp1, Uba52, Rybp, Akap12, Secisbp2, Mdm2, Mllt6, Usp46, Cad, Txnrd1, Eed, Ptpru, Atf7, Tmed1, Rarg, Sbds,
Klk1, Idua, Sav1, Dnajb9, Cnbp, Banf1, Wdr75, Ephb4, Chchd5, Surf1, Eif4ebp1, Dync1li1, Rpl28, Pcid2, Daxx, Zfand6, Dph1, Dpp6, Trim37, Krcc1, Polr3k, Prdx6, Tmem97, Rpl31, Plcxd1,
Prkag1, Arhgap23, Bag4, Araf, Dlc1, Ube2m, Shc4, Atp6v0a4, Coq7, Eif5a, Rab4b, Klf9, Dcst1, Mmaa, Hsp90aa1, Dph2, Lyrm7, Kcnb1, Hspa9, Epn1, Ranbp3l, Aurka, Ubap2, Nek8, Fbxw2,
Pcdh10, Rpl37a, Slc20a2, Prss8, Mras, Fgd1, Rps4x, Snx11, Prdm4, Mcm7, Rpl30, Ccnd1, Sass6, Stt3a, Taf12, Dedd2, Eif4ebp2, Ipo13, Pdcd7, Dhrs1, Tbk1, Tnpo2, Gtf2a1, Ndufa10, Ranbp17,
Serpina6, Mrps35, Zcchc7, Mrps27, Zcchc14, Atf2, Noxo1, Akap1, Timm17a, Tomm20, Dgcr8, Nup85, Dnttip1, Rpl35a, Slc7a1, Mtf2, Zmat3, Apbb2, Rps27a, Psmd14, Luc7l, Podxl2, Mycn, Slc35d1, Sec14l1,
St6galnac2, Ucp2, Trim71, Ldb1, Odc1, Pou5f1, Slamf6, Slc25a39, Grpel1, Xbp1, Amfr, Snx24, Neil1, Actg1, Igfbp2, Bcl7b, Ddx21, Jph2, Trib1, Kpna2, Rnaseh1, Neu2, Msh6, Sycn, Tsr1,
Psmd7, Arsk, Pdcd1lg2, Fbxo31, Polg2, Fkbp11, Bcas2, Polr2d, Adpgk, Grwd1, Tfdp1, Anapc1, Ndst2, Ets2, Ldha, Pim3, Slc30a6, Rpsa, Tbcd, Nsfl1c, Cct8, Cks1b, Tnfsf11, Anapc11, Cpne5,
Incenp, Erc1, Gadd45gip1, Calm2, Hells, Thy1, Mtdh, Pold2, Tspan4, Rnmt, Rab8a, Atp6ap1, Taf1c, Srrm1, Slc29a1, Tut1, Hdgf, Rpl11, Pigv, Alkbh6, Atg10, Ctcf, Ndrg3, Ttc4, Mrps18b,
Ahi1, Ly6h, Slc35a4, Wdr3, Vcp, Pik3r2, Ccnf, Hadha, Nfu1, Rpl7, Ddhd1, Cks2, Dph5, Rpl7l1, Tbc1d10b, Pcna, Sox2, Pllp, Rad52, Ubqln2, Gstt2, Eral1, Lgals2, Mybbp1a, Pde4a,
Kctd13, Shmt1, Dst, Etv5, Psat1, Laptm4a, Ewsr1, Adipor2, Prss12, Rpl21, Kcmf1, Rln3, Vac14, Banp, Heatr1, Agrp, Ndufs2, Bfsp1, Slc32a1, Mphosph10, Ndel1, Ptrh2, Ccdc77, Naca, Cdyl,
Fgd2, Rps3a1, Mrpl45, Myd88, Cdk2ap1, Mat2a, Dido1, Purb, Fem1c, Suz12, Nxt1, Pofut2, Rhof, Zfp36l2, Dhps, Tsen2, Zfyve1, Gas2, Ece2, Eef1a1, Hspd1, Mrps5, Cdv3, Plp2, P4hb,
Hexim1, Spint1, Slc19a2, Ssbp4, Daam2, Ighmbp2, Mier2, Adam23, Tyms, Chn2, Rps26, Aifm3, Rab30, Fbl, Rps7, Ctdp1, Tsc22d3, Ube3a, Vps33b, Cct5, Nek2, Lgals3bp, Tsr2, Fem1b, Prrg2,
Umps, Eif2ak3, Elmo2, Wif1, Terf2, Arl4c, Atp13a1, Slc45a1, Pigl, Arl5b, Zfp36l1, Zbtb7b, Ivns1abp, Lmnb2, Crkl, Akap10, Trnt1, Rps16, Tspan7, Zbtb8os, Rps11, Dcun1d4, Syt6, Rps15a, Rpusd4,
Rpl27a, Isg20l2, Pus3, Klf7, Hunk, Ccng1, Snw1, Jak1, Tbrg1, Noxa1, Ntn1, Tasp1, Plscr1, Sgpl1, Hmga1, Srm, Abcb8, Rps10, Rps6, Fbxl13, Rpl4, Tsn, Setd5, Arhgap22, Zmym1,
Ddx5, Smpdl3b, Npc2, Rpl9, Ehd1, Parp1, Cox7a2l, Lynx1, Rpl23a, Fbxl3, Btf3l4, Adm2, Asb17, Nme4, Psme3, Cnot10, Hmgb4, Txnl1, Hagh, Patz1, Gstcd, Smurf1, Slc38a2, Tpt1, Dhrs13,
Rpl36, Postn, Rps12, B3gat2, Arhgap11a, Zdhhc3, Rplp1, Thrap3, Zc3hc1, Atxn3, Ccne1, Dhrs7b, Fnbp4, Fastkd2, Nsg1, Kcnn1, Nutf2, Cpsf2, Cstf3, Slc5a11, Ptp4a1, Ehmt2, Cdkl3, Anp32e, Mapk1,
Ppp1r10, Rps14, Fkbp2, Tpi1, Brsk1, Hook2, Ttc9c, Got1, Trim28, Pdzd4, Ndufb10, Hadh, Hmmr, Nfx1, Gnas, Emg1, Agpat5, Zcchc8, Epha2, Plg, Serbp1, Timm50, Adam12, Rhoa, Cct4,
Cables1, Ocm, Has2, Pcdhga12, Zbtb37, Rps27l, Elof1, Rpl13a, Itfg2, Ccr4, Srrm2, Nubp2, Ubl3, Tm6sf1, Brwd1, Tyk2, Napg, Casp8ap2, Thumpd3, Mapkapk3, Blk, Btg2, Prpf3, Tmem132a, Gtf2e1,
Snrpa, Mif, Eef2, Gnai3, Pemt, Sirt5, Angel2, Sec24c, Pip5kl1, Cnot8, Prps1, Srfbp1, Gdf3, Rrm1, Slc25a11, Tmem43, Dhcr24, Kbtbd2, Dhx36, Rpl27, Rtn3, Ccdc9, Ebna1bp2, Reps2, Uvrag,
Traf7, Ncaph2, Ddx42, Il22ra1, Eif2b1, Zcchc10, Nrgn, Wee1, Mrpl50, Ccdc25, Rpl18a, Mbtps1, Sumo2, Fau, Zwilch, Polr1e, Prkdc, Adamts10, Rest, Helb, Rusc2, Myo1g, Angptl4, Pcnt, Morf4l2,
Trib3, Ppih, Ddx20, Mettl1, Tipin, Slc9a8, Alad, Cacnb4, Nudt3, Rpl3, Stt3b, Xpo6, Krt16, Ripk1, Ccdc102a, Tbl1x, Mybl2, Asxl2, Zbed4, Atp6v1e1, Sln, Ifrd1, Tbcc, Dhx15, Rnd3,
Cxxc5, Nmral1, Paics, Grtp1, Sall3, Stat3, Usp14, Fut4, Slc25a42, Slc25a36, Cdc26, Rab11fip4, Ccr6, Morf4l1, Zc3h8, Dnajb6, Snx5, Rps9, Sgk2, Ctsz, Prss23, Rps3, Ranbp1, Eif5, Csdc2,
Msto1, Bop1, Cgrrf1, Sdhd, Morc1, Nfe2l2, Eif2ak1, Zbtb5, Ankrd17, Nmb, Rabggtb, Ddx17, Slc25a26, Eif4a1, Sf3a2, Matr3, Krt26, Rps15, Dhodh, Slc28a3, Cct7, Gnl3l, Fxyd6, Ssbp1, Rcc2,
Nfatc4, Cdc6, Bpnt1, Ptbp1, Ptpn1, Wipi2, Myef2, Mfrp, Tmem86a, Syncrip, Dnmt3l, Chrdl2, Pcbp1, Rpl24, Styk1, Ube2v2, Rpl37, Atad3a, Fpgs, Mea1, Cdk4, Tgif2, Zbtb6, Bysl, Rps21,
Lmna, Vdac1, Rgma, Lsm6, Kcnk5, Parp2, Iscu, Fkbp8, Xpo4, Cant1, Osbpl1a, Nat10, Mrpl48, Arx, Pcyt2, Cltc, Rps17, Tbl3, Phactr4, Creb3l2, Kif20a, Dusp12, Brca2, Nob1, Cd68,
Icam1, Gja1, Atp6v0d1, Rassf3, Adam9, Hmgb2, Rpl14, Actn1, Tcp1, Slc26a8, Hps3, Sertad2, Rps24, Plekhg3, Chka, Ybx1, Akt1s1, Fgfr2, Mapk6, Oxt, Sugt1, Ogt, Itgal, Slc2a3, Smarcad1,
Tmem11, Cox6c, Ran, B4galnt4, B3gnt2, Clptm1l, Slc3a2, Phc1, Chrnb1, Zfp28, Kndc1, Gnb5, Cic, Pim1, Eif4b, Bcl2, Vma22, Wdr77, Slc12a8, Ina, Zfpl1, Foxred1, Gmeb2, Hirip3, Tial1,
Hspa8, Kcnip2, Clcn7, Eno1, Usp10, Phf5a, Tmed10, Abcc4, Rcc1, Rps6ka2, Acat2, Mdm4, Smarca5, G3bp2, Rpl29, Adcy5, Nedd4, Prpf4, Per1, Afg3l2, Nup88, Hyou1, Tmem54, Rpl18, Rpl19,
Camk2b, Ntng1, Gemin5, Dgke, Lpin1, Capn5, Mrpl52, Wfs1, Timp2, Agtrap, Rps8, Pcyox1l, Traf3ip2, Tmem69, Pxt1, Hes1, Golga4, Snrpg, Smc1b, Eef1e1, Rbpms, Plxna2, Pelp1, Ccdc124, Ndufa5,
Nucleolin, Abce1, Mpdu1, Ppm1a, Dicer1, Tef, Fignl1, Rbm3, Ppcdc, Fdps, Ddx59, Tk1, Nol11, Hspbap1, Nudt21, Ppil2, Rpl32, Slbp, Nmt1, Mgmt, Golga7, Hyal1, Psmb6, Rps23, Actr3,
Il6st, Rps25, Ptcd3, Rnf138, Gna14, Cacybp, Set, Cct6a, Plvap, Dnajc15, St13, Mxd3, Dek, Pla2g6, Rpl39, Deaf1, Mrpl47, Rnps1, Lifr, Rplp2, Nhlh2, Klf5, Mcf2l, Etf1, Ttc28,
Ypel5, Zic5, Dbt, Nasp, Sh2b3, Rps18, Rpl26, Rpl7a, Tbrg4, Qrich2, Maz, Ppia, Ldlr, Rps28, Wdr24, Uchl5, Fxyd4, B4galnt3, Slc16a3, Uckl1, Pola2, Zfp36, Tbx19, Ccnt2, Gtf2ird2,
Rpl35, Prmt3, Anp32b, Kctd9, Mlh1, Prmt7, Nolc1, Rpl15, Nrf1, Rpl38, Sema4f, Ykt6, Rgs3, Git1, Gart, Atf1, Adora1, Tm7sf3, Chordc1, Prmt1, Sgpp1, Pafah1b1, Acbd4, Slc7a6os, Irak1bp1,
Ankrd6, Rpl5, Zbtb38, Rnpep, Wnk2, Arhgap25, Cnot4, Cradd, Calu, Anapc13, Supv3l1, Mbtps2, Sf3b3, Tmem60, Rpl36a, Rpl36al, Ndufa7, Rad1, Stip1, Plcd3, Fgfr1, Rps13, Rps19, Tmed2, Stard13, Slc16a4,
Pramel13, Wdr4, Cbx7, Ubc, Kif2c, Rtn4ip1, Clpp, Acly, Capn12, Rpl6, Foxn2, Cdk7, Arpc5l, Mbd3, Cep57, Rhpn1, Pccb, Rpl23, Nfat5, Gtpbp2, Nup54, Enc1, Arhgdia, Pigw, Slitrk3,
Rpp40, Tdp1, Rrm2b, Gtpbp10, Mllt10, Mip, Arsa, Rpl41, Max, Npm1, Dnaja2, Rad51c, Dnaja1, B3gnt7, Osbp2, Slc39a13, Ranbp3, Rpl12, Sod1, Phf12, Tlcd1, Rbmx, Gemin4, Pip5k1c, Osgep,
Tmem79, Acin1, Rps5, Ercc3, Ptma, Sos1, Rpa2, Stag3, Rpl22, Armc2, Gtf3a, Ier2, Rasa2, Exosc8, Alox12, Ttc5, Txnip, Cops7a, Zfand2a, Fastkd5, Birc5, Acvr1c, Brd2, Nsf, Srprb,
Upf1, Cdca8, Rb1, Rpl8, Txlna, Gpx1, Opa1, Smndc1, Kpna1, Srgap3, Fbxo15, Csnk1a1, Noc3l, St8sia1, Eef1b2, Actb, Tnfrsf8, Sec24a, Slc6a6, Trmt1, Rpl10, Slc39a7, Ltbp4, Eef1g, Mtif2,
Arhgef3, Helz, Rps27, Ing1, Cdk6, Mthfd1l, Trim59, Hspa4, Ptdss1, Hk2, Rps2, Lefty2

Set: MYC 19079543 ChIP-ChIP MESCs Mouse
Study: PMID:19079543
